Disease: obstructive sleep apnea
Species: Saccharomyces cerevisiae S288C
Database: Alliance of Genome Resources disease annotations
Description: A sleep apnea that is characterized by repeated collapse and obstruction of the upper airway during sleep, which results in reduced airflow (hypopnea) or complete airflow cessation (apnea), oxygen desaturation, and arousals from sleep.
Identifier: DOID:0050848
Synonyms: obstructive sleep apneas; obstructive sleep apnea syndrome; OSAHS; Sleep Apnea Hypopnea Syndrome; upper airway resistance sleep apnea syndrome
Parent terms: is a sleep apnea
Evidence codes: IEA electronic annotation

Associated genes (2):
- HMX1 (Hmx1p): marker via orthology, IEA based on HMOX1 (Hsa)
- STE6 (ATP-binding cassette a-factor transporter STE6): marker via orthology, IEA based on Abcb1b (Rno)
